MAFB (MAF bZIP transcription factor B)
Homo sapiens, ChEA3 tissue library, colon

Content: genes co-expressed with the factor in samples of this tissue

Co-expressed genes (300):
PNRC1, SLC15A3, MMP19, CD163, CD4, GAS7, CSF1R, ZFP36, TSC22D3, MAN2B1, MGAT1, LILRB1, IL10RA, NFKBIA, CCL4, LCP2, TMEM100, FCGR2B, SRGN, SOCS3, ZEB2, THBD, ERN1, RASSF4, ARID5A,
LPAR6, ARHGEF6, NFKBIZ, DUSP1, NINJ1, ICAM1, STAT5A, SAMSN1, STX11, ADAMTSL4, CEBPD, IFI16, FGD2, CCL3, DPYD, MAP3K8, ADA2, IFI30, DEPP1, CYBB, SLA, SEMA4A, IRAK3, P2RX1, IRF1,
SFMBT2, HSPA7, ENTPD1, TYMP, STAB1, CXCR4, PLTP, C11orf96, CD300E, PRDM1, GFRA2, STAT2, TNFAIP3, TLR2, SBNO2, MS4A6A, BTG1, APOL3, NLRP3, AEBP1, GBP2, THEMIS2, RGS2, SLFN11, WIPF1,
SIGLEC1, CHST2, HLA-DMB, HLA-DRB1, CD14, CELF2, HCLS1, SAMHD1, TAMALIN, HLX, CYRIA, NLRP1, MS4A14, SERPINF1, IL1R1, SLAMF1, BCL2A1, C1QA, C5AR1, TAGAP, EMILIN2, GBP1, SMAP2, DOCK2, CIMAP1B,
GPR84, LPXN, NCKAP1L, PIM2, ZC3H12A, RAB31, TNF, ST8SIA4, KLF2, HLA-DPB1, KDM6B, PER1, NLRC5, ADM, PIK3R5, CYYR1, DENND3, GPR132, STING1, STEAP4, JUNB, SLAMF7, CD69, EHD1, TPSAB1,
LILRB2, SLAMF8, PPP1R15A, RGS1, RASSF5, TNFRSF1B, HLA-DMA, LAPTM5, CD93, HLA-DRA, GLUL, HLA-DOA, NAMPT, NAGK, ELMO1, TRAF1, HTRA3, COL14A1, CD53, CCR5, SERPING1, TRADD, DUSP2, MRTFA, FES,
PHF21A, CFD, ISG20, HERPUD1, P2RY14, OTUD1, FOSL2, AC079325.6, HLA-DPA1, PLA2G7, NDST2, PLEKHG2, PIK3AP1, CIITA, IFFO1, NFATC2, FGL2, PARVG, IFNAR2, JAK3, CSF2RB, CLEC5A, BTG2, NRROS, TAP1,
DUSP22, CMKLR1, PTGDS, GLIPR2, TMEM198B, PTPRE, SUSD6, SFRP2, ELL, TBXAS1, NXF1, CCR1, MYADM, FHL5, GADD45B, ANGPTL2, RASA4, C1S, CXCL2, CEBPB, C1QTNF1, LIPN, CD300A, RSPO3, LILRB4,
CD86, RP11-848G14.5, CD180, C1R, CYGB, IRF8, SLC43A2, BTN3A1, CLEC2B, SOCS1, TNFRSF8, C3AR1, ADGRE2, PREX1, RAPGEF1, GMFG, VSIG4, PTPRC, NFKBIE, IRF4, COL5A3, GRK5, KLF9, PTGS2, CLDN5,
STAT5B, FERMT3, MLKL, DOK2, DCN, KLHL6, RASL12, PTK2B, HLA-DQB1, DOK3, FPR3, IL18R1, AKNA, PARP10, SYNGAP1, TNFAIP2, CCL3L3, PDGFRB, MS4A7, PILRA, NCF4, INPP5D, FCGR2C, PLXNC1, RP11-12A2.1,
C1QB, CFH, LY86, CPNE5, TNFSF8, CTSK, WDR86, FYB1, SIGLEC9, RCSD1, LCP1, GRAMD1A, BCL3, PLEK, ITGAX, CD48, CD1D, DERL3, PHF1, TSPAN11, CYTIP, LSP1, LILRB3, JUN, BCL6,
IL16, HAPLN3, APOE, IGSF6, ZFP36L1, VSIR, DOCK8, SIGLEC10, LILRB5, SOD3, CYTH4, ENPP2, EVI2A, GBP5, HSH2D, GIMAP2, EVI2B, COL6A2, UBA7, ADAMTS10, CCL4L2, POU2F2, PTAFR, VAMP1, IKZF1
